Set: cardiomyopathy, hypertrophic; hypertrophic cardiomyopathy
Species: Homo sapiens
Database: Harmonizome dataset GAD Gene-Disease Associations
Description: disease cluster belonging to disease group cardiovascular (Genetic Association Database)
Set type: disease
Association: gene-disease associations curated from genetic association studies
Measurement: genetic association by data aggregation from genome-wide association and other genetic association studies

Genes (11):
ACE, ACTC1, MYBPC3, MYH7, MYL2, MYL3, PLN, RETN, TNNI3, TNNT2, TPM1
